# Human gammaherpesvirus 4 putative BRRF2 protein (gene: BRRF2)

Organism: Homo sapiens
Source: Enrichr library Virus-Host PPI P-HIPSTer 2020
Set type: human proteins that interact, or are predicted to interact, with a virus or viral protein
Resource: http://phipster.org/

Genes (21):
- APP (amyloid beta precursor protein)
- ARHGEF4 (Rho guanine nucleotide exchange factor 4)
- ATM (ATM serine/threonine kinase)
- BRCA1 (BRCA1 DNA repair associated)
- CBX5 (chromobox 5)
- ELAVL1 (ELAV like RNA binding protein 1)
- FN1 (fibronectin 1)
- GRB2 (growth factor receptor bound protein 2)
- NPM1 (nucleophosmin 1)
- SFN (stratifin)
- SRC (SRC proto-oncogene, non-receptor tyrosine kinase)
- STAT1 (signal transducer and activator of transcription 1)
- STAT3 (signal transducer and activator of transcription 3)
- TUBB (tubulin beta class I)
- VARS1 (valyl-tRNA synthetase 1)
- YWHAB (tyrosine 3-monooxygenase/tryptophan 5-monooxygenase activation protein beta)
- YWHAE (tyrosine 3-monooxygenase/tryptophan 5-monooxygenase activation protein epsilon)
- YWHAG (tyrosine 3-monooxygenase/tryptophan 5-monooxygenase activation protein gamma)
- YWHAH (tyrosine 3-monooxygenase/tryptophan 5-monooxygenase activation protein eta)
- YWHAQ (tyrosine 3-monooxygenase/tryptophan 5-monooxygenase activation protein theta)
- YWHAZ (tyrosine 3-monooxygenase/tryptophan 5-monooxygenase activation protein zeta)
